Organism: Homo sapiens
Source: Harmonizome dataset TargetScan Predicted Nonconserved microRNA Targets
Set type: microRNA
Association: target gene-microRNA associations predicted using nonconserved miRNA seed sequences
Measurement: association by computational motif search

Genes (419):
CSE1L, TVP23C, ZNF606, OGFRL1, CATSPERB, MAP3K2, DEPDC7, TRIAP1, GTF2H3, UHRF2, SLC4A4, MAD2L1BP, SPDYE3, ERCC8, ACMSD, DTD1, CMBL, OCLM, PANX3, RGPD1, RGPD2, ANAPC7, BMP2K, MTRF1L, SEMA3D,
ELAC1, NAT2, C1orf53, TPTE, CAVIN4, NUDCD1, PCNX4, REST, PKHD1, NT5DC1, CD8B, YY1, GPR34, CETN3, KDM4C, CAST, IL11, NIPAL3, TEX36, UEVLD, DEFA4, NPHP4, ALDH1A1, PUM1, OMD,
EMC1, SLC2A5, JMY, FRG2, RBM18, DBI, BRINP2, RDH11, SBDS, STXBP1, ZNF697, MED1, RNF103, SESN1, FAR1, PLAA, RNFT1, APLNR, CDCP1, LOC100506388, STRADB, URI1, TRMT6, PDE1A, RPL38,
MLLT3, SEC23B, DLX2, NID2, GNAI1, TPST1, DACH1, CYP11B2, NRIP2, MYBL1, SMOC2, COA4, SPDYE6, GUCA1C, MPHOSPH8, GAS1, SPDYE5, AIG1, ZNF514, KLLN, PI15, GOLGA8B, MAP3K7CL, MYO7A, MOB4,
CFAP418, KRTAP3-3, SEMA3A, CFL2, MOSPD2, PTPN3, SLMAP, SORCS1, EFHD1, ZNF84, NEDD9, HSPE1-MOB4, GNG12, SRSF11, BIRC3, RPS23, MAGI3, SOX9, PPM1A, TMPRSS2, ZDHHC14, VIRMA, ASCC3, C19orf84, DNPH1,
CCDC121, SLC22A3, CTNND2, DAB2, ZNF257, PCLO, MMRN1, CSTB, PPHLN1, LGALS8, URB2, GJA3, NWD1, SPDYE1, TENT4B, TSC1, KCNV1, MPZL2, SPAST, FKTN, AGK, SLC4A10, MLF1, PRAMEF9, ERI2,
TRIQK, PRAMEF15, THAP9, OLFM3, SMURF2, PLEKHG7, SETD3, CSTF3, PSMA2, ACVR1, LIN28A, ZKSCAN3, ACBD3, PPM1K, PRAMEF4, GPR88, SLC35A5, CBX1, TDP1, TACR1, FAM241A, ATG3, PCSK6, PPP3CA, TIMM10B,
RHOH, AGXT2, MGLL, PNPLA4, RNF181, ARHGAP29, PRAMEF11, MCM4, LARP4B, SLAIN2, COX6B1, ENTPD7, SLC35F5, ZNF202, EFEMP1, CGGBP1, CDH8, EML5, APOBEC4, DNAI2, PIP4P2, PPP1R17, DNAJC13, XAF1, CTSS,
BBS7, GNS, SNX20, HENMT1, KLRK1, STK3, SFTPD, HMGCS1, ZNF624, TMBIM1, TUBE1, NECAB1, KRTAP1-1, ZNF582, AICDA, VAV2, OSGEPL1, TICRR, DMAC1, GSKIP, LILRB2, TFB1M, ASPH, CRPPA, LCLAT1,
DNAJC10, NPEPPS, PRDM2, BPHL, MBOAT2, C9orf85, KLRC4-KLRK1, NUSAP1, ATP5MF, FILIP1, CETP, ANKRD46, TRHDE, SIVA1, NFYB, GPR83, TXNDC12, GOPC, SCN7A, PRDM9, MTRNR2L5, ZNF800, RELCH, ZBTB41, PEX5L,
KIAA1671, IRF2BP2, ZNF571, C11orf58, TNFRSF10B, NPFFR2, SFMBT1, ITCH, FBXL9P, FKBP5, TPX2, GABRG1, RTKN2, KLF14, TYRO3, CBX3, ARB2A, RSL1D1, SHOC2, NDUFS1, DKK1, SMC4, DEPTOR, IGF1, SRSF10,
MYO6, DNAJC6, GDPD1, CUL4B, ERO1A, GATC, NPHP3, SUCO, TRMT1L, RPP30, DSE, TMCO1, PRDM4, MKLN1, CNOT4, ADAMTSL3, RAD51B, RPS6KA2, PSMC2, FAABTP, HNRNPDL, CD93, AARD, HGF, IRAK3,
MYO9A, TMEM50A, NRCAM, BTNL8, OTUD4, TDRD9, ARPP19, SLCO1B1, SLC6A15, CDK12, AFDN, HS2ST1, MTREX, ALG13, SLU7, PPP1R11, CMYA5, DCLRE1C, MAP7D3, RRAGD, LRRTM2, SYN2, ARHGEF10, NAPG, CAPSL,
PEG10, MAMDC2, BHLHE40, SEC62, ADPRHL1, BZW1, NUP62CL, C1QBP, PRKD1, HOGA1, CERKL, DNAAF5, ITGAV, C18orf63, KANK2, DHRS2, FSTL5, AK4, SUN2, SPARC, ZNF396, FGG, ATF1, GSDMA, LYPD5,
PSMB2, TAF4B, C6orf62, LHX2, ENPP4, IDI2, PTPN12, PDE11A, ACTB, DYRK2, ANKUB1, SAP30, LMNA, MESD, GOLM1, TCEAL9, VOPP1, ULK2, PPP3CB, ENO4, SECISBP2L, CCDC152, PDP2, EIF2B3, PRRG4,
IFIT5, SERPINE3, PEX2, INTS6, TM4SF4, UROC1, SENP7, TMEM212, GALNT1, PSAT1, THUMPD1, MPP4, AKAP19, HERPUD2, UMODL1, CCNG2, COL26A1, CCT4, ASB15, BCL11A, FTL, RNF217, RGS7BP, TCF24, HYDIN,
CAPZA1, PSEN1, USP37, CD36, YTHDF2, ABCA5, DERL3, MUS81, BEST3, STON1-GTF2A1L, TCEAL4, CSF1, CEP55, TBC1D12, ADNP2, TREML4, SERINC3, RFC1, WARS2

Set: hsa-miR-651
microRNA 651. microRNAs (miRNAs) are short (20-24 nt) non-coding RNAs that are involved in post-transcriptional regulation of gene expression in multicellular organisms by affecting both the stability and translation of mRNAs. miRNAs are transcribed by RNA polymerase II as part of capped and polyadenylated primary transcripts (pri-miRNAs) that can be either protein-coding or non-coding. The primary transcript is cleaved by the Drosha ribonuclease III enzyme to produce an approximately 70-nt stem-loop precursor miRNA (pre-miRNA), which is further cleaved by the cytoplasmic Dicer ribonuclease to generate the mature miRNA and antisense miRNA star (miRNA*) products. The mature miRNA is incorporated into a RNA-induced silencing complex (RISC), which recognizes target mRNAs through imperfect base pairing with the miRNA and most commonly results in translational inhibition or destabilization of the target mRNA. The RefSeq represents the predicted microRNA stem-loop. [provided by RefSeq, Sep 2009] (NCBI Entrez Gene Database, 723779)
Link: http://www.targetscan.org/cgi-bin/targetscan/vert_70/targetscan.cgi?mirg=hsa-miR-651
